# 3-methylglutaconic aciduria type 7a

Organism: Xenopus laevis
Source: Alliance of Genome Resources disease annotations
Evidence codes: IEA electronic annotation

A 3-methylglutaconic aciduria that is characterized primarily by increased levels of 3-methylglutaconic acid (3-MGA) associated with variable neurologic deficits and neutropenia and that has material basis in heterozygous dominant-negative mutation in the CLPB gene on chromosome 11q13.4.

Associated genes (1):
- clpb.L (ClpB family mitochondrial disaggregase L homeolog): implicated via orthology, IEA based on CLPB (Hsa)

Identifier: DOID:0081133
Synonyms: 3-methylglutaconic aciduria, type VIIA; 3-methylglutaconic aciduria type VIIA, autosomal dominant; MGCA7A
Parent terms: is a autosomal dominant disease; is a 3-methylglutaconic aciduria type 7
